B.arapaad
Caenorhabditis elegans, Alliance of Genome Resources curated wild-type expression

Cell of male proctodeum, post-embryonic pedigree B.arapaad.

Identifier: WBbt:0004816
Parent terms: is a proctodeal cell

Genes expressed here (1):
- lin-29 (C2H2-type domain-containing protein;Zinc finger transcription factor lin-29): (Nematoda Life Stage, immunohistochemistry) PMID:9986728
